Organism: Homo sapiens
Source: Enrichr library GTEx Tissues V8 2023
Set type: genes expressed above or below average in a tissue or tissue sample
Resource: https://gtexportal.org/home/

Up-regulated or higher (100):
- CAPN14 (calpain 14)
- CNFN (cornifelin)
- SACK1A (scaffolding CK1 anchoring protein A)
- PRSS27 (serine protease 27)
- SAMD9 (sterile alpha motif domain containing 9)
- MUC21 (mucin 21, cell surface associated)
- TXN (thioredoxin)
- FGFBP1 (fibroblast growth factor binding protein 1)
- MALL (mal, T cell differentiation protein like)
- RAET1E (retinoic acid early transcript 1E)
- A2ML1 (alpha-2-macroglobulin like 1)
- KRT15 (keratin 15)
- N4BP3 (NEDD4 binding protein 3)
- CYSRT1 (cysteine rich tail 1)
- ECM1 (extracellular matrix protein 1)
- SNX31 (sorting nexin 31)
- MUC22 (mucin 22)
- TMPRSS11E (transmembrane serine protease 11E)
- S100A8 (S100 calcium binding protein A8)
- TMEM40 (transmembrane protein 40)
- LYPD2 (LY6/PLAUR domain containing 2)
- TGM1 (transglutaminase 1)
- TMPRSS11D (transmembrane serine protease 11D)
- CRNN (cornulin)
- PRSS22 (serine protease 22)
- EPHA2 (EPH receptor A2)
- GSTP1 (glutathione S-transferase pi 1)
- EMP1 (epithelial membrane protein 1)
- ALDH3A1 (aldehyde dehydrogenase 3 family member A1)
- MAL (mal, T cell differentiation protein (MAL blood group))
- ADGRF1 (adhesion G protein-coupled receptor F1)
- DSC2 (desmocollin 2)
- PAX9 (paired box 9)
- TRIM16 (tripartite motif containing 16)
- GJB6 (gap junction protein beta 6)
- SOWAHB (sosondowah ankyrin repeat domain family member B)
- SERPINB3 (serpin family B member 3)
- CAPN1 (calpain 1)
- GDPD3 (glycerophosphodiester phosphodiesterase domain containing 3)
- SPRR3 (small proline rich protein 3)
- CSTA (cystatin A)
- TACSTD2 (tumor associated calcium signal transducer 2)
- CLCA2 (chloride channel accessory 2)
- RABGGTA (Rab geranylgeranyltransferase subunit alpha)
- ADH7 (alcohol dehydrogenase 7 (class IV), mu or sigma polypeptide)
- SPRR1A (small proline rich protein 1A)
- KRT4 (keratin 4)
- IL36A (interleukin 36 alpha)
- FUT6 (fucosyltransferase 6)
- RAB25 (RAB25, member RAS oncogene family)
- C6orf132 (chromosome 6 open reading frame 132)
- RHCG (Rh family C glycoprotein)
- GBP6 (guanylate binding protein family member 6)
- SPRR2A (small proline rich protein 2A)
- SCEL (sciellin)
- EHF (ETS homologous factor)
- SERPINB13 (serpin family B member 13)
- KLK12 (kallikrein related peptidase 12)
- TMPRSS11A (transmembrane serine protease 11A)
- GPR78 (G protein-coupled receptor 78)
- KLK10 (kallikrein related peptidase 10)
- EPHA1 (EPH receptor A1)
- S100A16 (S100 calcium binding protein A16)
- ERO1A (endoplasmic reticulum oxidoreductase 1 alpha)
- S100A14 (S100 calcium binding protein A14)
- SERPINB2 (serpin family B member 2)
- GRHL3 (grainyhead like transcription factor 3)
- TMPRSS11F (transmembrane serine protease 11F)
- ZNF185 (zinc finger protein 185 with LIM domain)
- TTC22 (tetratricopeptide repeat domain 22)
- ANXA1 (annexin A1)
- SPINK5 (serine peptidase inhibitor Kazal type 5)
- KRT13 (keratin 13)
- SMAGP (small cell adhesion glycoprotein)
- TGM3 (transglutaminase 3)
- TXNDC17 (thioredoxin domain containing 17)
- TP53I3 (tumor protein p53 inducible protein 3)
- GJB2 (gap junction protein beta 2)
- RAB10 (RAB10, member RAS oncogene family)
- NMU (neuromedin U)
- TMPRSS4 (transmembrane serine protease 4)
- ESPL1 (extra spindle pole bodies like 1, separase)
- MPZL2 (myelin protein zero like 2)
- OTOP3 (otopetrin 3)
- UGT1A7 (UDP glucuronosyltransferase family 1 member A7)
- KLK13 (kallikrein related peptidase 13)
- NLRX1 (NLR family member X1)
- VSIG10L (V-set and immunoglobulin domain containing 10 like)
- DSG3 (desmoglein 3)
- PPL (periplakin)
- TTC9 (tetratricopeptide repeat domain 9)
- RAET1L (retinoic acid early transcript 1L)
- ZDHHC13 (zDHHC palmitoyltransferase 13)
- CSTB (cystatin B)
- SERPINB1 (serpin family B member 1)
- KRT6A (keratin 6A)
- CIMAP2 (ciliary microtubule associated protein 2)
- CBR3 (carbonyl reductase 3)
- EPGN (epithelial mitogen)
- TMPRSS11B (transmembrane serine protease 11B)

Gene set: Esophagus - Mucosa Female 30-39
